Angioedema
Homo sapiens, Harmonizome dataset DisGeNET Gene-Phenotype Associations

condition similar to urticarai but with swelling occuring in a lower layer of the dermis as well as in the subcutis (Experimental Factor Ontology, EFO_0005532)

Link: https://www.disgenet.org/browser/0/1/0/C0019243
Set type: phenotype
Association: gene-phenotype associations curated from genetic association studies
Measurement: genetic association by data aggregation from genome-wide association and other genetic association studies

Genes (18):
ABI3BP, ALB, COL4A1, CPN1, DNASE1L3, DPP4, F12, GRK6, HLA-DPB1, HLA-DQB1, HLA-DRB1, IFT43, PLAT, PLG, SERPING1, SPINK5, SYTL2, XPNPEP2
